# HP_PURPURA

Organism: Homo sapiens
Source: MSigDB 2026.2.Hs, Human Phenotype Ontology

Purpura. Purpura (from Latin: purpura, meaning purple) is the appearance of red or purple discolorations on the skin that do not blanch on applying pressure. They are caused by bleeding underneath the skin. This term refers to an abnormally increased susceptibility to developing purpura. Purpura are larger than petechiae. [https://orcid.org/0000-0002-0736-9199, PMID:11515831]

Members (127):
CHST14, F13A1, NABP1, USP18, PML, ZBTB16, TREX1, JAK2, GNA11, CFHR1, RARA, HCK, GIMAP5, FERMT3, ARL6IP6, TFR2, USP48, LYZ, TET2, HOXA11, PRTN3, LCP2, PROC, ITGA2, GP1BA,
ACP5, PLCG1, GP6, FUCA1, ETHE1, STXBP2, SH2B3, ADA2, NLRP3, COL1A1, PRF1, BCOR, P2RY12, EMILIN1, F2, FYB1, CFHR3, GNE, DNM1L, FIP1L1, AIP, WAS, PTPN22, MPL, C4A,
PTPRJ, USP8, COL3A1, PAN2, ITPR3, FCGR2C, STX11, LYN, HLA-DPB1, SEC24C, NUMA1, HPS1, STAT3, CTLA4, MVK, UNC13D, STAT5B, CFH, TP53, ATRX, TBL1XR1, CD109, ARVCF, GFI1B, RUNX1,
CD81, DPP9, SBDS, COL5A1, OCLN, VKORC1, ETV6, TBX1, GP9, HLA-DPA1, RREB1, GBA1, F13B, PRKAR1A, CALR, SAMD9, GP1BB, MYD88, ITGB3, IFNG, C2, CASP10, COL5A2, ORAI1, JMJD1C,
UFD1, F9, NPM1, GATA1, DCLRE1B, GNA14, IRF2BP2, CLCN7, F8, NR3C1, TERC, ITGA2B, BRAF, PEPD, GGCX, NEU1, CDH23, TBXA2R, RAB27A, NAGA, TOP2B, PROS1, HPS6, HIRA, COMT,
STIM1, TERT

Exact source: HP:0000979
